# TE-8

Organism: Homo sapiens
Source: Enrichr library DepMap CRISPR GeneDependency CellLines 2023
Set type: genes whose CRISPR knockout reduces the fitness of a cancer cell line
Resource: https://depmap.org/

Genes (377):
ADAT3, AGAP2, AIFM1, ALG5, ALG8, ANKRD49, ANKRD52, ANXA8L1, APH1A, ARHGAP11A, ARHGEF7, ARID4B, ARPC2, ASCC3, ASH2L, ATP23, ATP5PF, ATXN10, ATXN7L3, BAP1, BARD1, BBLN, BECN1, BET1, BIRC2,
BIRC6, BRAP, BRAT1, BRCA1, BRD2, BTAF1, C18ORF21, C1QBP, CAB39, CACNB3, CARM1, CASZ1, CBX1, CCDC12, CCDC137, CCDC51, CCNC, CD2BP2, CDC42SE1, CEPT1, CHKA, CKS2, CMC1, CMIP, CNIH4,
CNOT9, COASY, COG2, CPAMD8, CPAP, CTDNEP1, CUL2, CWC25, CXXC1, CYFIP1, DCAF15, DCTN1, DDN, DICER1, DNLZ, DOLK, DOLPP1, DPPA3, DPY30, DRAP1, DROSHA, E2F1, EED, EEF1A1, EGFR,
EIF1AY, EIF5B, EMC1, EMC4, EP300, EPC1, EPOP, ESCO2, EXOC4, EXOC8, EXT1, EXT2, EXTL3, EZH2, FAAP100, FAAP20, FAM229A, FBXL6, FCGR1A, FERMT2, FGFR1, FIS1, FKBP1A, FOSL1, GAB1,
GATAD2A, GEN1, GET1, GGT1, GIT1, GLMN, GLRX5, GMNN, GOLGA8N, GOT2, GPATCH1, GTSE1, H1-2, H2AC21, H2AC7, H2AC8, H2BC18, H2BC3, H3-4, H3C11, H3C4, HAPSTR1, HJV, HNRNPA1, HNRNPA1L2,
HSF1, HSPA13, ICE2, IDH3A, IGF1R, IMPDH2, INHBE, INTS10, INTS14, INTS15, INTS4, ISYNA1, ITGA6, ITGB1, JAK1, JKAMP, JUNB, KCTD10, KDM8, KIF18B, KIFBP, KLF16, KLF5, KLHL11, KNTC1,
KRAS, KRT8, KRTAP21-1, KRTAP4-3, KRTCAP2, LCE2C, LCMT1, LEMD2, LENG8, LGALS9B, LIAS, LIN54, LLPH, LRRC37A2, LSM12, LSM14A, MAEA, MAPK1, MAPK14, MARCHF5, MARCHF9, MBTPS2, MCCD1, MCMBP, MEAF6,
MED10, MED19, MED23, MED24, MED7, METTL1, METTL15, MGAT1, MIB1, MIPEP, MRE11, MRPL11, MRPL50, MRPS15, NAMPT, NCKAP1, NDE1, NDUFB1, NFRKB, NISCH, NPM1, NSUN5, NUP35, NUP58, OGFR,
OR1E2, OR4K1, OR6C6, OST4, OTUD5, PCGF1, PCIF1, PDCL, PIGH, PIK3CA, PIK3R4, PITRM1, PKN2, PNISR, POC1A, POLR1G, POLR3D, POM121, PPME1, PPP2R2A, PPP6C, PPP6R3, PRDM10, PRKAG1, PRKRIP1,
PROCA1, PRPF39, PRRC2A, PSMG1, PSTK, PTBP1, PTCD1, PTK2, PTK6, PTP4A1, RAB10, RAB7A, RANBP3, RAPGEF1, RAPGEFL1, RASA4, RBM10, RBM33, RBSN, RCC1L, RCOR2, RELA, RFC1, RGP1, RHOA,
RNASEK, RNF40, RPL13A, RPL15, RPL21, RPL23A, RPL35A, RPL36A, RPL6, RPL7L1, RPRD2, RPS10, RPS2, RPSA, RRN3, RRP36, RSRC2, RXRA, SAMD4B, SAP130, SCG5, SCNM1, SDHAF2, SEC62, SEPSECS,
SETDB1, SHC1, SHOC2, SINHCAF, SLC25A5, SLC35B2, SLC39A10, SLC4A7, SMAD3, SMARCA4, SMG1, SMIM3, SNRNP48, SNRPD3, SOCS3, SOS1, SP1, SPAG5, SPATA31A7, SPCS1, SPNS1, SPRR1B, SPTSSA, SSR2, ST13,
STT3A, STXBP3, SUMO2, SUZ12, SVBP, SYNCRIP, TADA2A, TADA2B, TAF1D, TAF6L, TBL1XR1, TDP2, TEFM, TFAP4, TGFBR1, TGFBR2, TIMM17A, TIMM8A, TIPRL, TLN1, TM2D2, TMEM165, TMEM167A, TMEM276, TMX1,
TMX2, TOR2A, TOX4, TPRKB, TRAF2, TRIM9, TRMT6, TUBA1A, TUBB4B, TUBD1, TXNRD1, UBA5, UBA6, UBAP2L, UBE2H, UBE2V1, UBE3D, UBR5, UCHL5, UFC1, UFL1, UFM1, UNC50, UQCRQ, USE1,
UVRAG, VCF2, VEZT, VOPP1, VPS26A, VPS29, VPS45, VPS4A, VPS52, VPS54, VTI1B, WAC, WDR26, WDR36, WDR48, WDR70, WDR73, WWTR1, ZC3H13, ZC3HC1, ZFC3H1, ZFP36L1, ZNF143, ZNF236, ZNF273,
ZNF593, ZNHIT1
